Transcription factor: AT1G49560 (part 3 of 3)
Species: Arabidopsis thaliana
Database: AGRIS AtRegNet

DAP-seq targets, PMID 27203113, continued:
IGPD, AT2G14520, AT5G67385, AT5G45170, RABA4B, AT5G18550, AT3G30837, PUX1, ITPK1, BRIZ2, AT4G15715, RLP7, AT4G24015, AT5G41774, AT4G06530, AT5G52890, TAR2, AT1G22410, AT3G31430, AT4G23740, AT3G48570, AT5G53420, AT1G13340, ABCC11, AT2G46050,
AT2G44330, AT3G13020, AT1G09200, AT5G13940, AT1G74220, ACHT3, AT1G34770, IDD14, AT4G26540, AT1G30910, AT5G28823, BCAT3, CDI, AT1G62010, AT5G42420, POK2, AT1G06149, AT5G47530, ABCI11, AT3G25805, FUT3, AT1G76240, AT5G16930, AT4G33770, AT3G12915,
TED4, AT5G40855, AT4G35380, AT2G30530, AT3G04840, AT3G12870, ABCG12, PS1, AT5G22840, AT4G03405, AT1G16489, AT2G31800, AT4G11540, BCAT-2, AT5G26673, AT1G09470, LETM2, UMAMIT38, AT2G27630, AFH14, EMB506, AT5G18200, AT1G09220, CYP88A3, AT2G41050,
AT2G16860, AT2G06920, AT3G60730, AT3G03240, AT5G27980, AT1G55410, AT5G55220, AT4G33380, AT3G01175, AT1G79890, AT4G07430, AT3G51730, GDU7, AT5G03750, AT5G10020, AT5G30189, AT3G31475, ENODL8, AT4G22800, TRM18, AT5G34460, AT5G48490, MKS1, AT2G33845, AT5G18650,
AT3G20370, AT5G42610, PPa5, AT1G15240, FLA7, NCED2, MLP34, NEDD1, AT2G47500, AT3G62930, CIPK23, ARFB1C, AT1G13930, AT5G03930, AT5G28940, SHA1, NAC027, AT2G14400, AT1G22030, AT5G32042, DRL1, AT4G02405, SUVH2, AT4G00280, ZPR3,
TRM14, TT16, AT4G19980, AT1G07170, AT2G23450, MIR390b, AT2G15000, NCED9, AT2G32750, AT2G41450, TOPP5, FAD2, EXO70H3, DSS1(V), AT1G30890, AT5G47070, NAC023, UPS1, AT4G22753, SHS1, AT5G14730, ALKBH2, SCRL23, AT5G08415, RGE1,
AT2G36570, PP2-A15, AT5G64550, AT3G02650, AT5G35555, AT5G41050, ATLIG4, AT1G78230, WAKL5, AT5G33306, CCS, AT4G15000, ACO2, UGT72E3, INDH, ATGSTF13, TRM25, AT1G54450, BRCC36A, AT2G20110, AT5G18360, AT3G43025, AT2G46900, AT3G13610, CID5,
COBL6, AT5G37670, AT5G05360, AT4G14460, RER1B, CNGC13, TOM20-3, AT1G24030, AT1G53460, AT2G16595, PIP, PLDDELTA, AT4G22580, AT2G29610, AT3G10980, AT2G43030, GATA29, AT2G14880, AT3G17460, AT5G04080, CYP84A4, CHL, VAMP723, AT5G44050, AT1G60070,
AT5G12000, IAA11, AT4G36090, AT3G52870, TRM13, ACS5, ASD1, AT4G35130, AT3G29252, AT1G75610, AT1G11170, AT3G16230, AT1G02816, MYB62, SEC10, AT5G03350, AT3G29550, MYB112, AT1G49260, AT4G12830, MUR1, AT4G25835, AT1G06830, CNGC4, XEG113,
AT1G27461, AT3G24200, AT3G20240, AT5G37860, AT5G23650, AT3G60340, SHP1, AT5G06278, NBS1, AT5G66890, AT3G42186, ARP6, ESK1, AT1G49180, AT1G69350, AT4G35905, AT5G59170, AT2G32500, JOSL, AT3G57880, AT2G11135, AT5G37470, AT1G61670, AT3G23085, AT1G18980,
ENODL16, AT5G34855, AT2G13280, AT3G53235, AREB3, AT1G10410, AT5G53930, SAT32, UDG4, AT3G24513, PUB29, A/N-InvB, AT2G12160, ENH1, AT5G33402, CRR4, ALY1, PMEI5, YUC3, AT4G28570, UGD3, PIN7, SBP2, CDF2, AT2G38430,
RHD4, NUDT11, AT1G80620, AT1G48560, CAT1, AT3G27640, GAPA, AT2G18890, AT1G26320, ACR1, AT1G72850, AT1G28135, AT1G33590, AT2G33720, AlaAT1, AT1G15385, AT1G69330, AT5G56160, AT4G36840, AT5G24830, AT5G37920, AT4G25680, FHY3, BFN1, AT1G29355,
AT2G24130, AT3G30840, PUM19, AT3G51500, AT2G28280, HSL1, AT4G05145, MAP1B, CPK31, AT2G41360, PPCK2, AT3G54440, AT5G01440, PFD1, AT4G18372, UBC33, SUT2, REP, AT3G05170, AT4G14385, AT2G04180, YLS7, AT5G37430, RAD50, AT5G57070,
MAN7, AT1G73580, AT1G67120, PRA1.H, AT3G59210, ABCG26, AT4G13030, AT2G03810, AT1G58090, QSOX2, AT5G28053, LOX6, AT4G08134, P58IPK, AT3G47210, ASIL1, AT5G45570, AT3G61690, AT4G32620, AT5G16410, PRMT4A, ATR, ARI1, AT2G39860, MMT,
AT5G57640, AT4G38980, DIS1, delta-ADR, SCPL12, AT2G38640, ICE1, AT5G39785, AT3G02770, AT3G19900, ATS9, AT1G53110, TT2, AT5G57230, AT4G32475, SPT, AGL97, AT1G30080, PPC1, ABCA8, AT1G77460, AT3G57580, AT1G55700, AT2G27650, AT1G70570,
AT1G60370, AT4G02715, AT4G15070, ML1, PAP17, AT1G56380, MIR167d, VSR1, GXM2, AT5G10750, WPP1, AT5G22050, EMB2107, AT1G01570, AT5G19250, SS4, DGD2, AT1G18950, AT3G46345, RPT4A, APR2, DGS1, AT5G47310, AT5G06990, RGLG3,
GSTU11, PATL1, SERPIN1, AT3G56830, AT4G37095, HMA4, AT5G57400, AT3G46206, AT1G11880, AT3G18880, AT3G10760, AT3G44610, UCN, LYK3, AT1G22630, CAT6, AT4G16670, AT1G78940, SAM1, PUP4, AT2G20250, AT2G40081, PSY1, AT4G39880, WIT1,
AT2G01900, AT2G25870, AT5G38005, AT5G63690, ZIP4, AT2G01818, ARF4, AT4G09060, XPL1, MSL2, AT1G22860, EMB2296, AT3G09010, GSTU27, BRX-LIKE3, AT5G21050, TOM3, BRU6, AT1G09520, AT2G22230, FLP1, AT2G30940, AT1G30090, ABCD1, AT5G11290,
AT3G27950, AT1G26200, AT3G48860, AT3G60420, AT4G29250, AT1G08005, AT5G67390, AT5G18525, AT3G29783, AT5G16610, AT1G68080, ARAD2, AT1G53930, AT3G11120, AT1G47946, AT4G11845, AT3G03776, AT4G20420, AT2G46910, AT2G05960, AT2G18340, AT5G06360, AT1G62450, VPS22, AT1G69470,
OHP2, AT4G17140, AT1G35370, APK, AT1G47655, RABG3B, AT2G33090, AT1G76830, AT2G38820, AT2G04305, AT4G20770, AT4G29480, KING1, AT1G13370, AT2G47090, UMAMIT25, AT1G43005, CAM8, AT1G51670, scpl39, AT3G57980, QRT3, TGA7, scpl23, AT5G56040,
BFT, AT1G30470, VDAC4, ACR4, AT5G19165, SOT18, AT5G60140, CYP79F1, CDPK6, GALK, AT5G17070, AT1G56090, PLDEPSILON, AT2G12420, AT1G09995, PAB7, AT5G13920, AT5G39990, AT4G28815, AT1G78280, AGL33, IDN2, CYCD3;3, QS, AT5G38520,
AT4G15010, AT3G25030, AT1G46696, AT2G11891, AT4G17830, AT4G00590, AT3G62455, HCF106, iqd17, LOX4, AT5G55270, AE7, AT4G33040, AT3G45540, AT5G26710, PDF2, AT2G22905, AT4G00500, NF-YA7, AT3G32340, AT3G49162, NF-YB2, AT5G61470, AT5G17960, LACS9,
AT5G56452, AT2G05770, AT2G38180, AT2G04610, AT3G26730, ATCHX8, PBS1, CB5-E, ALN, AT2G04500, M17, PGL34, AT2G23755, AT2G03410, AT1G68140, AT5G15690, AT3G14030, TPS1, EMB2279, AT1G30070, AT2G43460, NMNAT, AT4G36640, HYP1, AT4G12260,
AT4G17453, AT2G43310, AT5G38920, AT3G09020, AT5G49990, NTRC, AT3G57070, EYE, DAN1, SIP1A, CPL2, AT1G11660, IRX3, ANNAT3, AT5G56400, AT5G23510, IGMT5, LPAT2, AT5G32605, AT4G08460, AT2G41415, AT3G06620, AT3G25450, AT2G17060, AT5G59600,
AT1G21420, AT4G23540, DER2.2, NUC-L1, PEN2, EDA35, ANX2, GPX2, RNS1, AT4G32130, AT3G31960, bZIP19, AT4G30040, AT2G15300, AT1G44020, CLE1, AT4G07315, bZIP23, AT3G60790, MYB40, AT1G52120, AT4G13110, AT3G56360, AT2G41270, MUG1,
BAG1, AT1G27660, CHX3, AT5G19860, AT3G44205, AT1G35920, AT3G02840, AT1G33530, AT3G10770, AAP8, AT5G47815, AT5G50136, AT5G35932, AT1G27530, DG1, RMR1, AT5G16680, GLE1, AT1G36050, AT4G08230, AT1G52415, AT5G60700, AT5G11560, AT4G37175, AT4G35510,
AT2G46550, AT2G26730, PLR1, AT3G51940, AT3G59150, LYK4, AT4G11355, AT3G54740, AT5G01365, AT5G67050, DAL1, AT5G26290, AT1G69730, ATKDSA2, TPS4, MBD4, AT1G43415, GAUT13, AT3G29170, HAC1, AT5G31962, AT1G66475, AT5G49580, AT2G41170, UREG,
AT2G07788, THI1, ADS1, AT5G48440, AT1G69543, GLR3.4, UCH3, AT5G48610, MYB65, AT2G16895, AT1G23460, NRT1.7, AT1G08900, AT1G12490, MORF1, AT2G26440, AT3G02910, AT5G46900, AT2G05340, PHT4;3, AT3G29620, AT2G32970, AT4G17410, AT3G05570, AT2G06560,
AT5G40910, AT1G77840, MEE39, AT5G58750, AT3G08660, AT4G32700, GH9B18, AT5G35810, sks10, AT4G00300, AT1G37020, AT3G04480, BOR5, AT2G36630, AT3G52500, AT3G29032, CRK19, PPCK1, CYP78A5, BGLU14, AT1G23840, AT5G35970, MUG7, LZF1, HAT3.1,
AT4G10660, AT1G08590, MEMB11, PAP18, SK18, AT5G09820, AT5G17460, HMGS, EIF4B2, GPX1, AT3G30814, MIR397a, TED7, AT2G29660, AT1G43763, AT3G62620, AT5G16110, EXO70H1, AT3G61670, KAN, CNBT1, P5CR, AT1G62055, AT5G22140, MPPalpha,
AT1G56270, AT3G22660, AT5G09850, AT1G54880, AT3G27340, AT1G49920, AT2G36632, TEL1, FLS1, DRD1, AT2G11600, AT5G18633, PKS2, HCC1, AT3G59390, AT4G07790, AT5G15050, AT3G22080, AT4G21895, AT1G11480, AT2G46060, RECA2, RAP74, AT2G01560, AT3G02880,
AT2G10250, AT3G13690, GDC1, AT1G79480, AT4G02540, BGAL12, FAF4, AT1G35535, AT4G07336, CUL4, AT4G24430, AT2G11485, CNGC14, HSFB2A, AT1G51550, AT4G31450, CHLM, ARP4, IQD22, AT2G20560, ROPGAP3, AT5G38396, AT1G79950, AT2G46930, AT3G18020,
AT2G33815, PSD1, MAKR6, Cpn60alpha2, AT3G62940, KEA6, LpxA, PEX5, LSH10, AAT1, AT1G20540, AT2G35050, AT2G35490, AT5G47690, AT5G37590, ATML1, LBD20, SGR2, AT1G71020, AT5G36290, RABA1f, AT1G10120, NAC057, LCR56, AT3G13672,
VAM3, APD1, IPT2, AT5G18190, AT2G33847, AT4G31180, CYP96A15, UMAMIT43-psi, AT3G05152, CAT4, AT3G05500, AT3G27870, AT4G04972, XIH, AT5G54064, ABCI14, MEF18, AT1G55000, ALE2, AT3G43546, AT1G17780, BGAL9, AAP5, AT5G22700, ABA4,
AT1G12930, AT3G47110, AT1G05650, EME1A, AT3G46600, ATP5, MAPR3, AT1G53600, AT5G50450, AT3G27770, AT1G12760, AT1G47625, AT2G27505, ANK1, BUD2, CCR3, AT4G10080, AT4G39900, ABI2, NF-YC9, SLAH4, AT3G28956, AT3G43442, AT4G02210, AT1G52315,
NAC042, MCM5, AT2G28440, SLD1, BGLU11, AT1G60180, AT1G01920, EDA12, AT3G43522, SIS, AT5G35370, SRF8, C4H, STP12, AT3G28570, EDA3, AT1G78995, MEE32, AT2G44700, AT3G56720, PAD4, AT2G24310, AT2G36180, AT3G29784, AT4G12980,
AT5G39540, AT5G53150, AT5G19840, AT4G18970, AT2G25220, AT2G25560, AT2G33710, AT4G07470, ADH1, AT2G07570, AT1G57613, NMT1, AT5G35732, AT3G17540, AT1G22610, AT3G56870, AT4G31790, AT2G32910, AT5G16740, AT3G26445, AT2G40800, AT2G17350, AT2G13840, AT1G66190, ARP,
AT1G35700, AT4G28790, KEA1, FES1, AT4G04960, AT4G14090, BT1, AT4G05360, RBP-DR1, AT4G05270, AT1G52540, AT2G21380, AT5G37290, RDM1, AT2G23970, AT1G64142, AT2G37840, UGT75B1, AT5G62550, AT2G43945, AT5G17510, AT2G16510, DA1, AT5G53144, AT5G39473,
AFO, AT1G66300, AT5G27230, AT2G01023, AT4G32915, AT2G21570, HDG4, RPK2, AT4G07725, HK3, AT1G28180, AT5G14430, AMT1;4, AT1G10385, PRK4, AT5G03870, AT3G60070, AT3G09630, CYP705A6, ZW18, AT1G65985, CYCD3;2, AT3G48195, ATMND1, AT4G04750,
AT1G14190, AT5G09225, AT1G69510, SS3, AT3G54100, GLK2, CARB, NET1D, SYP131, AT5G64690, AT1G23650, AT4G23635, AT1G16430, ACAT2, AT1G11690, AT1G74140, AT1G47330, FPA, AT1G03670, AT3G04020, AT5G15790, MEE45, AT1G07220, AT4G21650, AT1G69981,
UCP5, NAC028, AT4G15630, BAM3, ARR3, AT3G02690, AT1G66780, AT4G25250, BRD4, RIE1, AT5G39600, AT4G39280, MAPKKK16, AT1G16930, AT4G29110, AT5G64850, AT1G21920, AT5G59900, AT2G45910, AT1G20970, AT3G16210, AT4G05587, AT3G60300, AT2G40640, AT3G20975,
AT2G26920, ECA1, CSLC5, AT2G04540, BZIP60, AT2G39650, AT3G30110, AT2G27285, AT1G01450, AT1G61260, AT3G02120, AT2G42730, AT2G04120, AT3G48120, AT1G64370, AT5G45540, KAPP, AT3G26390, AT5G49400, PEPR2, AT2G23700, AT4G01865, AT1G34350, UCNL, CLPP4,
AT5G20770, AT2G16594, AT1G59453, RPT2, AT2G35310, AT2G41950, PATL2, ZDS, AT5G55860, AT3G53310, AT1G37999, AT5G45730, AT1G08210, AT3G30859, PI4K GAMMA 7, EBP, AT3G01430, CAB1, AT1G70110, NPH4, ARF9, AT4G19045, AT5G46460, AT5G45640, AT3G22440,
AT1G36078, AT5G13760, SPS3F, AIRP2, PUMP1, GT-1, AT1G75210, AT4G31130, AT1G26660, SAG18, CLPP3, CRK36, AT4G11770, MIND, AT4G04280, AT3G03460, AT5G34833, FUS6, CDKB2;2, NCRK, AT5G13950, MSRA5, SAUR20, PGSIP1, AT2G13910,
ARASP, AT4G14530, ACT3, AT3G17250, TET14, CEG, PAS1, AT3G26850, SWEETIE, AT2G04580, AT5G49850, AT1G54700, AT1G47310, GLN1;4, ICS2, AT4G07810, AT1G61740, RAD52-2, ATPC1, AT2G35742, AT4G33625, AT5G33420, AT3G51150, LACS4, AT1G70944,
AT2G24970, AFB3, AT2G42720, AT1G70000, PFA-DSP5, AT1G43960, PMEI1, AT1G51650, COL4, AT5G38870, SRR1, GNL2, COL3, AT3G03070, AT1G60200, AT1G80130, CYP5, AT5G27095, AT3G12930, PPR336, AT3G15220, AT3G13210, scpl29, AAP1, AGL39,
AT1G54290, B120, AT5G45020, AT3G21960, AT5G37790, IAA18, ECT7, AT4G16650, AT2G01130, sks14, AT1G69160, AT2G38500, GALS3, AT2G40316, AT3G29634, AT5G03420, AT1G70950, FBS2, CIPK19, AT1G08040, AT4G03590, AT2G36145, PRP40B, AT2G31560, AT1G09550,
AT4G00250, NP2, AT3G15115, AT2G18090, AT1G03920, AL1, GATL7, AT3G42052, HMA5, CYP71A24, AT3G03170, AT2G05600, EMB975, AT4G39838, AT5G54569, AT2G04900, AT1G10610, AT2G40050, ICR1, AAP2, AT1G68670, AKINBETA1, AT5G49960, QSOX1, EBF1,
HCF107, AT1G27595, AT3G51280, AT1G25570, AT2G22120, AT3G16510, AT3G13845, ATCOAE, AT1G12423, AT2G43795, LCR10, AT3G23605, AT2G03650, AT1G65090, AT1G19480, AT3G09360, RECQL2, AT2G44030, AT2G44710, TRM24, AT1G45165, AT2G13470, PERK11, AT3G05540, PMH2,
CAM7, AT1G55820, AT1G19740, AT2G15120, CRF3, AT4G10810, bHLH39, CIB5, AT5G62730, AT5G35710, AT2G29510, XTR6, AT1G12030, AT1G63205, AT5G51110, AT5G49410, DRT101, AT5G16200, AT2G11140, DFL1, AT2G02520, UPL7, EER5, ATE2, CP33,
AT5G02690, AT5G55530, AT5G41850, AT2G37240, AT3G22350, UNE1, AT1G12470, AT4G03580, SAG12, MIR172e, AT4G22820, AT1G30340, CRD1, AT5G61950, AT1G63660, RBP47C, VEL1, ATPD, AT3G15740, AT4G38890, PELPK1, AT3G30803, AT2G37600, AT4G39520, AT5G46710,
AT4G11930, CSLC04, AT1G66310, AT5G11090, AT3G41979, AT1G68980, AT5G64735, AT2G05020, AT5G07152, TRM9, AT2G38950, AT1G65850, AT1G29580, CYP705A28, AT3G45310, ATK4, CHL-CPN10, ACR9, AT4G06682, NF-YA5, AT5G37410, XIP1, AT5G58120, AT4G04560, AT1G21340,
ALB3, NTL9, AT5G57250, GPX6, AT2G41150, AT4G03220, AT5G38035, AT3G13500, CYTC-1, ABCE2, AT3G16660, AT2G25510, GRF8, MIPS1, AT1G30240, AT5G09300, ATSLY1, AT5G60080, AT1G22670, TBL30, AT4G35410, AT5G18600, CDS2, OS9, AT2G16680,
AT1G11620, AT5G65550, TT1, AT5G35207, AT4G37220, EMB3111, AT5G20190, AT2G11235, AT4G29970, HSBP, ATG18C, LUP5, AT1G12830, RLP22, AT5G31752, AT1G14686, AT3G31720, AT1G10310, AT1G08800, YUC5, AT5G04920, ORA47, SEOa, AT1G13000, NQR,
AT1G73600, TAF4, AT3G25750, AT1G77145, AT1G79520, AT3G30460, AT2G21640, AT1G72620, AT3G46630, AT5G37930, EDL2, PUM12, AT5G38090, AT5G43040, GT13, AT3G28650, AT2G45870, AT2G10510, AT2G34740, SDG40, AT5G35950, AT2G01480, AT2G04925, AT5G27905, AT3G11800,
AT3G59660, AT4G01640, AT3G03130, AT2G05082, AT5G28085, AT3G55420, SAG101, AT3G49800, AT5G56710, AT5G45690, AT2G06290, DCL1, AT2G14900, AT4G22860, AT2G30350, AT5G16800, AT3G03880, AT4G19160, AT1G53790, AT2G40420, AT4G36370, AT5G55896, AT2G31740, GRP14, AT1G52090,
UTR1, BGLU24, AT1G51290, MUG6, SDS, AT3G29175, AT2G18240, AT4G00005, AT3G43850, AT1G54280, AT1G62310, ARFB1B, AT2G44130, AT5G40040, AT2G09865, PDCB5, AT5G28150, AT2G42470, AT1G43900, AT1G12330, AT5G44690, AT5G60090, AT3G62560, AT4G21700, RL2,
AT3G21965, AT2G17050, RLP45, AT1G49590, AT2G37510, RP1, AT3G28430, AT2G01580, AT1G70030, AT2G30720, TOP1ALPHA, AT1G74770, AT4G22940, OTP81, AT4G34400, AT4G11040, GYRA, AT1G76290, AT1G26773, LIF2, PSAH2, EDA6, AT3G02340, BRG2, AT3G29080,
AT3G25600, ATHAL3B, EMB1873, INV-E, AT2G30600, AT4G36850, AT5G29602, AT5G38314, ELF4-L4, OXP1, ADF10, AT1G66940, UBC13, PS2, AT3G48030, AT2G33620, AT-HF, AT4G20880, AT3G28770, AT2G28790, AT3G01015, AT1G04390, AT5G46260, AT2G35810, AT2G24830,
PAE1, AT5G55870, AT1G20530, ECA4, AT2G38600, AT3G60760, CAD6, AT4G30170, UMAMIT29, AT4G15640, AT5G39240, AT1G72490, EMB2759, AT3G11490, AT5G28220, MTR4, AT5G18180, RBP45A, AT2G27130, PLDP2, AT5G40570, AT2G30700, AT3G52100, AT5G01130, AT5G24775,
HA1, 3BETAHSD/D1, AT3G24715, AT1G51090, AT1G31990, AT4G05585, AT5G54940, AT3G44840, AT5G61090, CHR42, AT2G04750, AT1G36950, WSD1, FLA18, AT5G59760, AT3G04760, AT1G27430, NIT4, ABCG43, UMAMIT19, MED31, IQD12, AT1G55750, BPM5, IQD23,
AT3G58220, AT3G09850, HMA3, AT5G64540, AT2G42690, SOB5, AT1G68285, AT4G14370, AT2G14090, ABCG6, EXPA2, AT1G09620, AT4G23510, UCC2, AT1G32930, AT3G18235, AT5G15080, QUA1, AT3G10439, UBP10, AT4G39270, HDS, AT1G14650, AT1G77260, CPK13,
AT4G11990, HMGB1, AT3G44235, SMO1-1, AT2G02050, AT1G33700, AT3G18450, CYP71B2, AT3G58920, CIPK15, AT1G17130, AT2G22030, ATUBC2-1, AT3G58300, AT3G19320, AT5G54820, LHCB4.2, AT1G27550, AT1G07280, AT2G03750, AT2G10605, AT5G24050, AT1G19400, AT3G23310, AT3G07290,
AT4G03827, AT3G25400, AT1G02620, AT5G30490, AT1G13650, AT3G58050, AT1G11110, SAMBA, AGD7, AT1G21150, AT3G49744, AT1G05894, AT5G65490, UTR5, AT5G35800, AT4G00872, AT4G12070, AT5G35680, AT1G35330, BTI2, AT4G27870, AT1G56300, emb1967, UBC7, CSD3,
AT5G25265, AT4G24380, CRK29, AT2G31345, AT5G35602, AT2G43490, EMB2788, PUB18, AT1G23110, AT3G50210, AT5G47980, AT2G22460, AT3G57950, ABCB4, AT3G14280, SLO1, AT5G16380, CYP72A9, AT3G61810, AT4G31250, AT1G28060, AT5G48110, AT5G17560, AT1G75180, AT1G20920,
AT5G14650, AT2G18480, AT5G48940, KCS11, AT5G41750, AT4G08540, RABA5b, AT5G24735, AT1G29200, TMT2, NIP4;2, AT1G04210, AT1G20940, XPO1A, AT5G37170, NFXL2, TCP10, AT4G02930, AT1G71520, URE, AT2G33170, PP2-A7, AT5G66070, KTF1, PLA2-BETA,
ETG1, PyrD, CW7, AT2G43140, AT1G17850, AT1G05291, AT1G49060, AT1G05577, AT4G04360, AT5G57330, AT3G04350, AT3G03626, AT3G25790, AT1G59570, AT5G30460, AT1G11940, AT1G28510, AT5G10730, RAD23A, AT2G31940, LIL3:2, KIN10, AT3G27320, NET4A, CYP705A16,
AT1G68180, AT2G15880, AT5G65240, AT5G51130, AT1G65120, CSI1, SHOC1, EMB1075, AT1G56520, AT5G07215, AT2G25640, AT3G42316, VIN3, GA20OX4, EDR1, AT2G03420, GATA10, ATOEP16-2, AT3G16175, FU, AT5G35076, AT3G50370, AT3G06760, FIS1B, AHP3,
SYP124, EML3, AT4G19500, AT4G03370, CAT7, XDH1, CDPK9, BZIP28, MIR319a, SRO5, AT3G10405, RHA2B, AT3G25630, AT5G16336, YSL7, AT3G11760, AT1G70650, SBT1.3, AT1G14048, LSM6B, UVH6, AT5G57370, AT3G44810, AT3G13965, AT1G02475,
GATL5, AT1G11300, CYP705A13, AT1G30690, AT1G70200, AT5G17760, AT1G11340, AT3G26890, TET3, FKBP13, ALP, AT5G01910, AT4G06660, AT5G32440, SSP, AT5G07960, AT3G49330, AT1G35320, CYP82G1, AT3G22730, KEA3, XXT5, XTH14, AT3G07030, DHS,
LGT9, AT3G59190, AT5G49530, MYB1, AT1G62870, AT3G14710, AT1G60750, HB-1, MOB1-like, NAS4, AT3G22910, NET2D, AT2G42320, AT2G45600, AT2G45060, AT3G13000, AT1G58242, RPT6A, SAL1, AT3G53580, AT3G02790, AT5G55790, AT1G10320, AT4G00090, AT3G39935,
AT3G29070, AT5G32613, AT2G05084, AT5G56830, AT5G60460, SDP6, AT4G18870, CP1, AT2G37880, AT4G10440, NHX2, AT2G38800, RIC5, AT1G42525, MIR827, AT4G38120, AT2G36500, AT4G14103, AT3G28153, AT2G36053, ACS10, AT5G39471, AT5G37890, AT1G70550, LAC13,
AT5G28410, VLN5, AT1G31940, AT4G31490, AT2G04790, AT1G04140, AT4G30640, RABG3d, AT3G19970, AT3G42728, AT3G62530, AT4G14360, AT2G13010, APC2, AT1G80810, AT1G01130, PSK6, HO3, bZIP42, GH9A1, TPS2, AT5G64480, AT5G26800, CLT3, HB52,
AT3G25060, PHS1, AT4G17180, AT1G15480, SKS2, FEY, AT1G42240, AT2G04235, AT1G33810, AT1G61770, AT1G22885, DRT100, AT4G07339, SYP61, VFB2, AT4G26800, AT3G29580, GONST2, CESA4, GAUT11, AT4G20150, AT1G74250, AT3G22104, LURP1, CYP708A1,
FT, AT5G38990, AT2G16200, AT5G38200, AT2G21930, AT5G49500, AT3G04820, PAL1, AT2G07780, AT1G61353, AT3G50610, ARF1, AT1G12460, LBD37, ECH2, AT2G21920, D6PKL1, POP4, AT5G50000, AT5G18130, AT1G50110, NRPB10, PKp3, AT5G20050, AT1G22720,
AT5G53910, MSS3, AT2G30150, MOS4, AT5G63060, MES16, AT3G27990, AT3G43158, MIR395f, AT5G34832, AT1G78930, KCO5, AT1G14680, AT5G11480, AT1G01830, TK1b, AT2G15250, CSN5B, AT3G29077, AT1G04850, MIR171b, GATA13, AT2G19130, GFAT, AT1G22140,
AT4G28706, MEE16, FBH2, ASN1, Fes1B, TLP10, PSK3, OPS, AT5G35738, AT1G36330, AT4G16040, PAP28, AT5G57815, AT4G22660, SSN2, CYCD1;1, AT5G18590, ENO1, AT5G21130, DCL3, MIR835, TRM3, AT5G29030, AT1G79660, WRKY25,
AT4G12290, AT1G47910, AT5G51590, EMB1789, AT2G43180, AT1G06240, AT5G25270, A/N-InvA, AT3G51580, IAA2, AT4G31060, AT3G05640, UMAMIT34, NAC052, PMD1, AT2G31290, WRI1, ACA.l, IAA13, AT2G20030, CPL1, AT5G07580, TBL18, IAA10, AT4G13500,
AT1G17500, AT2G15280, AT2G24700, AT4G30900, AT3G13882, AT3G44713, AT3G16840, UCC1, CPK9, NAC103, AT4G33800, AT3G02710, AT2G33010, KCO6, AT1G60130, LARP1c, AT5G61540, AT1G72530, SOT17, EMB3127, AT4G19750, SEC3B, SEX1, AT2G37000, AT1G65820,
ELF4-L1, AT4G26960, CYP78A8, AT4G03200, AT5G22480, AT2G18750, CYP705A9, AT1G02370, FRU, PRK, AT2G31710, AT3G57640, CIPK7, ELI3-1, CTEXP, NRT1.5, AT1G51750, AT4G15955, DREB1A, AT5G04910, AT2G01610, AT4G05430, AT5G37010, AT1G31175, AT3G30715,
MYB59, AT5G58787, AT5G49420, GIP1, CaS, AT1G22170, ADR1-L3, AT4G22840, AT2G44000, DIM1A, AT1G51480, AT3G25430, CUL1, DYT1, AT2G46995, AT4G16790, SCL5, AT5G42325, AT2G20230, AT4G11810, AT4G37090, 5PTASE11, AT4G32480, AT5G62910, YSL4,
AT4G38060, LPA1, AT4G30150, AT3G51250, BOB1, NAC047, AT1G53350, EIF4A-2, AT2G23808, HAE, AT4G25210, AT1G66060, AT1G61410, AT2G30480, AT3G04050, AT5G32002, GAD3, AT3G12981, AT1G74360, AT1G67148, ATXR2, AT4G11170, AT5G46310, ALDH2B4, AT1G61320,
AT2G10980, AT1G54930, AT3G19630, AT5G10740, AT1G67480, VAMP713, CIP7, AT5G42825, CHR4, EX1, AT2G36980, AT1G75640, GPT2, AT1G55040, TBL21, AT3G59630, AT5G46520, AT5G54130, AT2G03500, AT1G77600, AT3G23690, AT4G30450, AT5G42765, AT5G28545, AT1G78730,
TTN5, PEPR1, AT3G21360, AT1G06510, PANK2, AT4G11270, AT5G66980, AGD4, AT5G37570, JAC1, AT2G39360, UBP20, AT1G09260, AT3G61680, AT2G28200, AT5G07620, eEF-1Bb1, TOPII, AT5G23930, AT5G35510, AT4G14280, HOS15, XTH30, AT1G69580, AT2G04360,
AT2G04280, CKA3, AT4G32640, AT5G41120, AT5G11020, AT5G08200, AT4G02485, RAX2, AT2G45500, AT4G26280, RD21B, SRO3, AT2G17930, AT4G00895, iqd2, AT2G29770, AT1G74150, AT1G78310, PYL3, AT5G48650, AT4G14500, AT3G19990, AT3G48060, AT1G04340, AT3G19740,
AT5G40595, AT3G24480, NF-YB4, AT3G61320, AT3G26750, AT5G34450, AT1G53430, AT5G24220, AT3G30216, CCA1, AT1G54850, AGL105, SNZ, AT5G57950, AT3G56010, AT2G22650, FMO, AT3G26880, AT5G52950, BUG22, AT1G49230, AT3G18215, AT4G06609, KINESIN-13A, PUP9,
ATPC2, AT3G24070, AT3G62270, AT5G50150, AT3G30456, AT4G34280, SR45, SKIP4, AT1G47410, SCO3, AT5G64710, FBA2, AT1G28120, AT1G19835, AT3G42400, AT3G03870, AT4G38050, PYR1, AT5G39000, ORP2B, CYB-1, AT4G30350, SKU5, AT1G33170, AT5G62340,
VIP4, RLP46, HXK1, MGP1, AT5G25300, MYB86, FD4, AT4G19470, AT3G44005, CPSF160, AT1G80960, MYB25, AT5G40860, RHA3A, APR3, AT1G79120, AT1G02380, COX6B, CYCA3;2, CAX1, AT3G43955, GC4, CLPB2, RPL27AB, NDL1,
AT4G10750, GalAK, AT5G62710, SRFR1, UGP3, AT1G09800, ABCC1, AT5G07730, AT5G03560, PHOT1, PP2-B6, ACA8, AT1G55770, AT3G42420, AT1G78020, AT3G31470, AT3G12940, AT3G02300, AT2G34670, GATA14, AT5G45220, AT2G24240, AT3G29630, AT1G08400, TMN1,
AT4G08110, AT3G04525, AT2G36355, AT2G11345, AT3G14390, AT5G08360, CRK10, DREB2C, AT1G77020, AT1G43580, AT1G37113, HBT, AT3G08670, CSLE1, AT3G25240, AT4G30830, PSRP3/2, AT2G05720, AT2G26790, AT2G25070, AT1G16840, AT2G29670, AT5G11250, CBL1, AT4G19180,
AT3G01740, AT1G44045, AT1G01540, AT5G57610, AT4G17200, PP2-B10, AT5G17470, AT2G22620, SEP2, AT3G18870, KCS17, AT1G15830, AT3G56590, AT1G48268, XTH1, AT3G19274, AT1G49220, TERT, LEJ2, BSL1, AT2G27160, AT2G42390, AT4G39060, BZIP53, AT3G25590,
AT1G52420, AT5G05960, AT5G32470, AT3G07250, HSFA1D, LHCA4, CYP89A7, XTH2, EXO70H8, DIN4
